Gene set: positive regulation of pathway-restricted smad protein phosphorylation
Species: Homo sapiens
Database: Harmonizome dataset GO Biological Process Annotations
Description: Any process that increases the rate, frequency or extent of pathway-restricted SMAD protein phosphorylation. Pathway-restricted SMAD proteins and common-partner SMAD proteins are involved in the transforming growth factor beta receptor signaling pathways. (Gene Ontology, GO_0010862)
Link: http://amigo.geneontology.org/amigo/term/GO:0010862
Set type: biological process
Association: gene-biological process associations from curated gene annotations
Measurement: association by literature curation

Genes (46):
NODAL TGFBR1 TGFB3 GDF2 BMP2 BMP10 BMP5 TGFB1 ACVR1 ENG GDF10 GDF7 BMP8A BMP8B GDF9 GDF5 HFE BMPR1A GDF1 RBPMS LEFTY2 MSTN BMP7 GDF3 ACVR2A
INHA INHBC TTK INHBE DAB2 SMAD4 BMP15 BMP4 ACVR1B LEFTY1 BMP6 TGFB2 BMPR2 BMP3 GDF6 GDF15 ACVRL1 CSNK2B INHBA INHBB GDF11
